# Immune deficiency familial variable

Organism: Homo sapiens
Source: Enrichr library Rare Diseases GeneRIF Gene Lists
Set type: genes associated with a disease
Resource: https://www.ncbi.nlm.nih.gov/gene/about-generif

Genes (60):
- STX11 (syntaxin 11)
- XIAP (X-linked inhibitor of apoptosis)
- IFNK (interferon kappa)
- PRKCD (protein kinase C delta)
- IRF2BP2 (interferon regulatory factor 2 binding protein 2)
- BLK (BLK proto-oncogene, Src family tyrosine kinase)
- NHEJ1 (non-homologous end joining factor 1)
- CD19 (CD19 molecule)
- CD40LG (CD40 ligand)
- SAMD9L (sterile alpha motif domain containing 9 like)
- RAB27A (RAB27A, member RAS oncogene family)
- NFKB2 (nuclear factor kappa B subunit 2)
- CCL4 (C-C motif chemokine ligand 4)
- CYBA (cytochrome b-245 alpha chain)
- HLA-DQB1 (major histocompatibility complex, class II, DQ beta 1)
- TNFSF11 (TNF superfamily member 11)
- PLCG2 (phospholipase C gamma 2)
- TNF (tumor necrosis factor)
- HFE (homeostatic iron regulator)
- RAG1 (recombination activating 1)
- HLA-B (major histocompatibility complex, class I, B)
- ICOS (inducible T cell costimulator)
- STXBP2 (syntaxin binding protein 2)
- NCF1 (neutrophil cytosolic factor 1)
- SLC11A1 (solute carrier family 11 member 1)
- CD27 (CD27 molecule)
- IKZF1 (IKAROS family zinc finger 1)
- ADA2 (adenosine deaminase 2)
- VAV1 (vav guanine nucleotide exchange factor 1)
- LRBA (LPS responsive beige-like anchor protein)
- ZAP70 (zeta chain of T cell receptor associated protein kinase 70)
- CCR5 (C-C motif chemokine receptor 5)
- HP (haptoglobin)
- CLEC4M (C-type lectin domain family 4 member M)
- IL21 (interleukin 21)
- PIK3CD (phosphatidylinositol-4,5-bisphosphate 3-kinase catalytic subunit delta)
- RMRP (RNA component of mitochondrial RNA processing endoribonuclease)
- CAMP (cathelicidin antimicrobial peptide)
- NFKB1 (nuclear factor kappa B subunit 1)
- CCL3L1 (C-C motif chemokine ligand 3 like 1)
- PGM3 (phosphoglucomutase 3)
- UNC13D (unc-13 homolog D)
- ZBTB24 (zinc finger and BTB domain containing 24)
- DOCK8 (dedicator of cytokinesis 8)
- CCL4L2 (C-C motif chemokine ligand 4 like 2)
- TNFSF13 (TNF superfamily member 13)
- RAC2 (Rac family small GTPase 2)
- BTK (Bruton tyrosine kinase)
- SH2D1A (SH2 domain containing 1A)
- CDCA7 (cell division cycle associated 7)
- CYBB (cytochrome b-245 beta chain)
- HLA-A (major histocompatibility complex, class I, A)
- TNFRSF13C (TNF receptor superfamily member 13C)
- TNFSF13B (TNF superfamily member 13b)
- FCGR2A (Fc gamma receptor IIa)
- HELLS (helicase, lymphoid specific)
- CCL3 (C-C motif chemokine ligand 3)
- TNFRSF13B (TNF receptor superfamily member 13B)
- CD3G (CD3 gamma subunit of T-cell receptor complex)
- CCR2 (C-C motif chemokine receptor 2)
